# cytoplasmic microtubule organization

Organism: Mus musculus
Source: Gene Ontology annotations
Aspect: biological process
Evidence codes: IBA biological aspect of ancestor; IDA direct assay; IEA electronic annotation; IGI genetic interaction; IMP mutant phenotype; ISO sequence orthology; ISS sequence or structural similarity

A process that is carried out at the cellular level which results in the assembly, arrangement of constituent parts, or disassembly of structures formed of microtubules and associated proteins in the cytoplasm of a cell.

Genes annotated directly (30):
- Map10 (microtubule-associated protein 10): involved in, ISS; IBA; ISO
- Chp1 (calcineurin-like EF hand protein 1): involved in, ISS
- Tubg1 (tubulin, gamma 1): involved in, IEA
- Ift172 (intraflagellar transport 172): acts upstream of or within, IMP (occurs in keratinocyte) PMID:21703454
- Hook2 (hook microtubule tethering protein 2): involved in, IEA; IBA
- Dvl1 (dishevelled segment polarity protein 1): acts upstream of or within, IDA PMID:14648878; IGI with Axin1 PMID:14648878; IGI with Gsk3b PMID:14648878; IGI with Wnt3a PMID:18716223
- Plk3 (polo like kinase 3): involved in, ISS; ISO
- Cript (cysteine-rich PDZ-binding protein): involved in, ISS; IBA; ISO
- Hook1 (hook microtubule tethering protein 1): acts upstream of or within, IMP (occurs in spermatid) PMID:16540102 | involved in, IEA; IBA
- Pcm1 (pericentriolar material 1): acts upstream of or within, ISO | involved in, IEA; ISO
- Trdn (triadin): involved in, ISO
- Dctn1 (dynactin 1): involved in, ISS
- Katna1 (katanin p60 (ATPase-containing) subunit A1): acts upstream of or within, IDA PMID:15944385 | involved in, ISO
- Cav3 (caveolin 3): acts upstream of or within, IMP (occurs in myotube; occurs in skeletal muscle tissue) PMID:14517320
- Slk (STE20-like kinase): involved in, IEA; ISO
- Katnbl1 (katanin p80 subunit B like 1): involved in, IBA; IEA; ISO
- Ift88 (intraflagellar transport 88): acts upstream of or within, IMP (occurs in keratinocyte) PMID:21703454
- Axin1 (axin 1): acts upstream of or within, IGI with Dvl1 PMID:14734535
- Apc (APC, WNT signaling pathway regulator): acts upstream of or within, IGI with Wnt3a (occurs in dorsal root ganglion) PMID:18716223
- Cep126 (centrosomal protein 126): involved in, IEA; ISS; IBA; ISO
- Wdr73 (WD repeat domain 73): involved in, IBA; IEA; ISO
- Tubg2 (tubulin, gamma 2): involved in, IEA
- Hook3 (hook microtubule tethering protein 3): involved in, IEA; IBA; ISO
- Rhoa (ras homolog family member A): involved in, ISS; IEA; ISO
- Stmn3 (stathmin-like 3): involved in, IDA PMID:17135267
- Ccdc13 (coiled-coil domain containing 13): acts upstream of or within, ISO | involved in, IBA
- Dst (dystonin): acts upstream of or within, IMP (occurs in sensory neuron; occurs in dorsal root ganglion) PMID:10428034
- Fsd1 (fibronectin type 3 and SPRY domain-containing protein): involved in, IEA; ISO
- Cib1 (calcium and integrin binding 1): involved in, ISS; ISO
- Slain2 (SLAIN motif family, member 2): involved in, IMP PMID:21646404; IBA; IEA; ISO

Genes annotated directly: involved in, IBA (18):
Camsap1, Camsap2, Camsap3, Ccdc88a, Ccdc88b, Ccdc88c, Clip1, Clip2, Clip3, Clip4, Dync1h1, Slain1, Tbcb, Tubgcp2, Tubgcp3, Tubgcp4, Tubgcp5, Tubgcp6

Further genes annotated to more specific terms (24):
Tln1, Tacc2, Tacc3, Limk2, Ppfia1, Clasp1, Plk1, Dlg1, Tacc1, Kif19a, Kpnb1, Ppfibp1, Rab11a, Ezr, Numa1, Misp, Kank1, Trpv4, Pde4dip, Cep120, Pafah1b1, Kif21a, Tppp, Cpap

Identifier: GO:0031122
Synonyms: cytoplasmic microtubule organisation
Parent terms: is a microtubule cytoskeleton organization; is a supramolecular fiber organization
Child terms with annotated genes: cytoplasmic microtubule depolymerization (1); astral microtubule organization (16); cortical microtubule organization (9)
